GO term: histone H3K4 methyltransferase activity
Species: Saccharomyces cerevisiae S288C
Database: Gene Ontology annotations
Description: Catalysis of the reaction: S-adenosyl-L-methionine + histone H3 L-lysine (position 4) = S-adenosyl-L-homocysteine + histone H3 N6-methyl-L-lysine (position 4). This reaction is the addition of up to three methyl groups to the lysine residue at position 4 of the histone H3 protein.
Identifier: GO:0042800
Synonyms: histone H3 lysine 4-specific methyltransferase activity; histone H3K4 methylase activity; histone lysine N-methyltransferase activity (H3-K4 specific); histone methylase activity (H3-K4 specific); histone methyltransferase activity (H3-K4 specific); histone-H3K4 methyltransferase activity
Parent terms: is a protein-lysine N-methyltransferase activity; is a histone H3 methyltransferase activity
Child terms with annotated genes: histone H3K4 trimethyltransferase activity (1)
Aspect: molecular function
Evidence codes: IBA biological aspect of ancestor; IDA direct assay; IEA electronic annotation; IMP mutant phenotype

Genes annotated directly (8):
- SWD3 (Swd3p): contributes to, IDA PMID:11742990; IMP PMID:11752412; IDA PMID:11805083; IMP PMID:11805083
- SHG1 (Shg1p): contributes to, IDA PMID:11742990; IDA PMID:11805083
- SWD2 (WD-repeat containing protein SWD2): contributes to, IDA PMID:11742990; IDA PMID:11805083
- SPP1 (Spp1p): contributes to, IDA PMID:11742990; IMP PMID:11752412; IDA PMID:11805083
- SDC1 (Sdc1p): contributes to, IDA PMID:11742990; IMP PMID:11752412; IDA PMID:11805083; IMP PMID:11805083
- SWD1 (COMPASS subunit protein SWD1): contributes to, IDA PMID:11742990; IMP PMID:11752412; IDA PMID:11805083; IMP PMID:11805083
- SET1 (histone methyltransferase SET1): contributes to, IDA PMID:11742990; IMP PMID:11742990; IMP PMID:11752412; IDA PMID:11805083; 2 more | enables, IMP PMID:11751634; IMP PMID:22158900; IEA; IBA
- BRE2 (Bre2p): contributes to, IDA PMID:11742990; IMP PMID:11752412; IDA PMID:11805083; IMP PMID:11805083

Complexes and other annotated entities (1):
- COMPASS complex: enables, IDA PMID:11742990
